Organism: Homo sapiens
Source: Gene Ontology annotations
Aspect: cellular component
Evidence codes: IBA biological aspect of ancestor; IDA direct assay; IEA electronic annotation; IPI physical interaction; ISS sequence or structural similarity; NAS non-traceable author statement

Genes annotated directly (15):
- PKD1: part of, IDA PMID:30093605
- PKD1L3: part of, ISS
- PKD2: part of, IDA PMID:30093605
- PKD2L1: part of, IEA
- SCN1B: part of, NAS PMID:35301303
- SCN2B: part of, NAS PMID:35301303
- SCN3B: part of, NAS PMID:35301303
- SCN4B: part of, NAS PMID:35301303
- SCN7A: part of, NAS PMID:35301303
- TRPC1: part of, IPI PMID:22157757; IBA
- TRPC3: part of, IBA
- TRPC4: part of, IDA PMID:12032305; IPI PMID:22157757; IBA
- TRPC5: part of, IPI PMID:22157757; IBA
- TRPC6: part of, IBA
- TRPC7: part of, IBA

Further genes annotated to more specific terms (214):
CACNG7 DLG2 KCNJ14 KCNF1 KCNMB2 KCND2 KCNQ4 SCN1A KCNJ11 NALCN KCNV1 KCNIP3 CACNG4 ATP5MC2 KCNG3 MT-ATP6 UNC79 KCNE3 ATP5MF MCUB KCNS3 ATP5F1A CACNA2D3 SCN8A KCNAB2
TRPV6 CATSPERD CACNB1 SCNN1A ATP5PD HTR3D RYR2 MICU1 TRPV5 SESTD1 TRPM4 ATP5PO HCN1 SCNN1D KCNIP2 GRIK1 STAC3 CNGB3 ATP5MJ KCNJ3 DLG4 CNGA3 KCNK4 KCNA1 KCNC1
VAMP2 CACNG3 KCNQ2 CNTNAP2 PDE4D KCNJ4 ATP5F1B KCNK6 KCNH1 CATSPER2 HSPA2 KCNH4 KCNC2 KCNA6 CALM3 CATSPERB ATP5F1C GRIK5 HTR3E LRRC52 HTR3C KCNJ2 KCNAB1 CACNA1S SMDT1
CCDC51 KCNG2 SCN9A CALM1 KCNH5 CACNB2 MCU SCN3A GRIK4 AMIGO1 CACNA2D1 KCNA5 CACNA1D LRRC26 CACNA1H CACNA1B FKBP1A SCN10A ATP5PB KCNN4 HTR3B KCNG1 KCNMB3 KCNAB3 GRIK3
CATSPER1 KCNJ16 MT-ATP8 CACHD1 KCNE2 CACNB4 MICU2 KCNV2 KCNQ5 CALM2 SCN5A CACNA1G SCNN1B CACNG8 PKD1L1 CACNG2 CACNG6 KCNJ8 CNGA2 KCNIP1 CACNA2D2 KCND1 AKAP6 ATP5MC3 KCNA4
GRIK2 ABCB8 ABCC9 CACNG1 CATSPER3 KCNA7 AKAP9 ATP5MGL KCNMB4 STX1A ATP5MK KCNJ9 KCNK1 CATSPERG KCNS2 CNGA4 CACNA1F ATP5F1D KCNE4 ASPH CNGA1 ATP5PF ABCC8 CATSPERE UNC80
ATP2A1 CATSPERT ATP5F1E CACNB3 CATSPER4 LRRC55 SCN2A CACNA1C KCND3 KCNS1 ATP5ME NALF1 KCNN1 CACNA2D4 KCNE1 CATSPERQ CATSPERZ HCN2 ATP5MC1 KCNMB1 KCNA10 KCNH2 CNGB1 ATP5F1EP2 CACNA1E
RYR3 SCNN1G ORAI1 KCNIP4 HTR3A DPP6 KCNG4 PTPA EFCAB9 KCNE5 CTTN KCNQ3 DPP10 LRRC38 KCNJ5 KCNC3 CACNA1I PRKACA SCN4A KCNJ6 KCNMA1 KCNB1 MICU3 HCN3 CACNA1A
PDE4B CATSPERH KCNC4 FKBP1B KCNB2 RYR1 SCN11A KCNA2 KCNA3 CASQ2 ATP5MG SNAP25 HCN4 KCNQ1

GO term: cation channel complex
An ion channel complex through which cations pass.
Identifier: GO:0034703
Parent terms: is a monoatomic ion channel complex
Child terms with annotated genes: intracellular cyclic nucleotide activated cation channel complex (6); calcium channel complex (72); potassium channel complex (99); sodium channel complex (28); proton-transporting ATP synthase complex (21); serotonin-activated cation-selective channel complex (5)
